# DPRX (divergent-paired related homeobox)

Organism: Homo sapiens
Source: ChEA3 tissue library, adipose
Content: genes co-expressed with the factor in samples of this tissue

Co-expressed genes (300):
COX4I2 ESAM VIP GDPD3 FAM156B KAT2A RAMP3 MT-ND6 DCST2 CLEC14A APLNR POPDC2 CAPN11 RAMP2 ECSCR CRYAB GJA4 SLC25A28 ADCY4 AQP1 HSPB6 TDRD10 CMTM8 VIPR1 MEOX1
PLPP1 ALS2CL GNG11 ARHGEF15 GIPC3 HEPN1 RGL2 TM4SF18 CDH5 NXF1 CCM2L JAM2 RP4-635E18.9 ICAM2 FAM167B RP13-104F24.1 PYROXD2 EXOC3L1 ARAP3 RBM6 MTMR9LP CTD-2224J9.8 CA4 CHKB DIPK2B
AIF1L CTB-167G5.7 YBX2 ZNF251 PKN3 FLOT1 HSPA12B BTNL9 TSPAN18 CALB2 ATP8A2P1 CRYGS PPP1R1A C20orf202 RP11-864I4.1 BGLAP OR51E1 CYYR1 SH3GL1P3 TMEM74B MT-ND3 CLEC1A CPNE2 LCAT RPL9P29
CCDC107 NDRG2 GPIHBP1 MMRN2 VEGFB HOXB3 MT-ATP6 ROBO4 NOTCH4 SOX7 MYCT1 ACBD4 OPN4 MT-ND2 RP11-927P21.5 PDCL3P4 RBP7 CALHM4 TIE1 CD300LG ZNF541 FATE1 TCIM REM1 HEY1
POU6F1 SCN4B COLQ APOL3 NPIPB11 ABLIM3 EFNA1 CCL14 ZNF177 ANKRD29 BCL6B USHBP1 SH2D3C CD40 ENTREP1 RAPGEFL1 GSTK1 IL3RA COMMD7 S1PR1 EPB41L1 GIMAP8 TLE2 PLA2G6 RHOXF1
SDR39U1 GIMAP6 RBP4 AC255361.1 TUBG2 EMCN PILRB INPP5K TMIE MT-CO2 GATA3 RP4-798A17.5 SEC31B AMY2B PCDH12 MGST2 DEFB124 GORASP1 C19orf18 MBD2 WASH7P FADS3 CTNNBIP1 PKP1 MEOX2
GIMAP5 MT-ATP8 CCDC17 AC006449.1 AC006449.2 EPHX1 AC132008.1 PDGFB ECRG4 ABHD14B CENPT CYP4F12 MTIF3 EPOR CDK5RAP3 CD34 SLC29A1 CBLN1 ADRA2A HMGB3P10 M1AP POU2AF3 SELENOW NOSTRIN EGFL8
RGCC CLU GLYAT ASPRV1 MMP28 TCF15 ADPRH TNN MT-ND4 CDH24 GUCY1B2 PTPN18 NEIL1 TNFSF12 KLF14 DGAT1 NEK3 RARRES2 PLA2G4B PRR14 CCDC178 FAM229A PABPN1 SPNS2 PDE9A
GTF3A TMEM163 CALML4 TINAGL1 FBXW4 HECTD3 NSMCE4A OR2S1P MT-ND4L MARCHF2 PYGL DLX5 AKIRIN2 RP11-732A19.1 TCHP BCAP31 CAPNS1 LDB2 AVPR2 CLEC2L SNN NPIPB3 PHF11 DMTN C1orf115
RP11-229P13.27 MTATP6P1 HYAL1 CRTC2 RIPK3 RASIP1 TSPAN15 SELENBP1 PNMA8B C6orf136 CRHBP HDAC6 GPRC5B INO80E MSTO1 HIGD1B BTBD6 SCARF1 CDC16 ZNF692 CYSTM1 HSD17B13 C20orf96 ST6GALNAC1 MT-CO1
SPNS3 DHRS12 CES1 MAPK3 USF2 TAF1C CLK2 PRPF3 TMEM109 C2CD4C TNFSF10 MT-CO3 LGALS3 RHOJ RNF167 GIMAP1 CYMP RGS5 PIGZ MFNG CNPPD1 APBB3 FAM178B LY6G5B AC110615.1
ACOX2 UPF3A GDPD5 SBDS EIF2B1 LEP DEDD CDRT4 GIMAP7 CSAD RAPGEF3 MGLL CD74 CPLX1 RP11-693N9.2 HRC MCAM TNFRSF25 ELMOD3 ARRDC2 NHERF2 NPY1R TMEM37 FAM193B DNASE1L3
